Organism: Saccharomyces cerevisiae S288C
Source: Alliance of Genome Resources disease annotations
Evidence codes: IEA electronic annotation

Associated genes (8):
- SSA4 (Hsp70 family chaperone SSA4): implicated via orthology, IEA based on HSPA1A (Hsa)
- MET12 (methylenetetrahydrofolate reductase (NAD(P)H) MET12): implicated via orthology, IEA based on MTHFR (Hsa)
- MET13 (methylenetetrahydrofolate reductase (NAD(P)H) MET13): implicated via orthology, IEA based on MTHFR (Hsa)
- AQY1 (Aqy1p): implicated via orthology, IEA based on AQP4 (Hsa) | marker via orthology, IEA based on AQP4 (Hsa)
- PTP1 (tyrosine protein phosphatase PTP1): implicated via orthology, IEA based on PTPN22 (Hsa)
- SSA3 (Hsp70 family ATPase SSA3): implicated via orthology, IEA based on HSPA1A (Hsa)
- SSA2 (Hsp70 family chaperone SSA2): implicated via orthology, IEA based on HSPA1A (Hsa)
- SSA1 (Hsp70 family ATPase SSA1): implicated via orthology, IEA based on HSPA1A (Hsa)

Disease: Meniere's disease
A vestibular disease characterized by vertigo, low-pitched tinnitus and hearing loss.
Identifier: DOID:9849
Synonyms: auditory vertigo; auditory vertigos; Aural Vertigo; Meniere's Syndrome; Meniere disease; Menieres Disease
Parent terms: is a endolymphatic hydrops
